Hoxd3
Mus musculus, miEAA, NPInter mature

microRNAs (6):
- mmu-miR-1967
- mmu-miR-299a-3p
- mmu-miR-29a-3p
- mmu-miR-362-3p
- mmu-miR-6240
- mmu-miR-671-3p
